# abnormality of facial skeleton

Organism: Homo sapiens
Source: Harmonizome dataset GWASdb SNP-Phenotype Associations
Set type: phenotype
Association: gene-phenotype associations by manual GWAS curation
Measurement: genetic association by data aggregation from genome-wide association and other genetic association studies

An abnormality of one or more of the set of bones that make up the facial skeleton. (Human Phenotype Ontology, HP_0011821)

Genes (381):
HLA-DRA, IL23R, STAT4, TSBP1, LPP, ATG16L1, NOTCH4, TNXB, BLTP1, OTUD3, ATXN2, ITGAM, ERBB3, HLA-DPA1, BAG6, TAP2, MCCD1, CARINH, HLA-F-AS1, EHMT2, CLEC16A, HLA-DMB, C2, NAA25, CD58,
NKX2-3, ETS1, CTSH, HLA-DQA2, HLA-DQB2, IL13, HLA-DRB4, EVI5, TAGAP, ZGPAT, CFB, TRAF1, TNFRSF1A, TNFSF14, AHI1, TNPO3, LACC1, BTNL2, PUS10, TNIP1, HLA-DQA1, TNFAIP3, GSDMB, CEP43, MST1,
MMEL1, BACH2, GLIS3, ANKRD55, CD86, SIRPG, IL2RA, HLA-DMA, CCR6, CD69, IFIH1, PRKD2, CYP24A1, METTL1, CDSN, PSORS1C1, POU5F1, CTLA4, PCSK5, SP140, STAT3, CBLB, PTPN2, TNFSF15, TCF19,
KIF1B, SLC30A7, BANK1, RNF5, BRD2, NCOA5, SPRED2, PPT2, CDKAL1, ZMIZ1, STAT2, LOC100506459, ITLN1, JAZF1, HORMAD2, ATXN2L, AGAP2, INAVA, SBNO2, DHX16, ICOSLG, AGER, CD247, TIMMDC1, MALT1,
IGF2, CD6, PHRF1, DKKL1, MAPK1, ZNF767P, SKAP2, ICOS, RNASEL, HLA-DPB1, PXK, PLEK, PVT1, ARHGAP31, CD40, CLECL1, MPV17L2, MERTK, SPATA2, CD226, C6orf15, ADAD1, UBASH3A, IL7R, CIMAP1B,
BATF, SLC15A2, CTNNA3, LOC100506047, MLANA, ZFP90, SLC44A4, IL17REL, MACIR, FAM107A, HLA-F, RPS6KB1, KCNMA1, ZBTB46, SOX5, MANBA, PRRC2A, HSPA1L, WHR1, EPS15L1, MGAT5, SKIC2, HCG22, HACE1, PRKRA,
SPEF2, LOC100294145, NELFE, SAE1, AK5, SUMF1, MSH5, MYNN, TMEM39A, SNHG28, MPHOSPH9, CLSTN2, SYK, GRB10, ZNF433, KIF21B, ARHGEF10, VAV2, GPC5, PVR, TRIM31, KANK1, MUCL3, LEKR1, LINC01551,
CSMD1, NDFIP1, PDZRN4, ASAP1, DNAJB11, RAPGEF5, RREB1, RELN, FCRL3, RPL5, NRXN1, MOG, NLRP11, TRIM2, C1GALT1, CHST12, ALPK2, PLCL2, EGFL6, CARMIL1, SLC24A3, TIAM1, TOGARAM2, TLL1, AXDND1,
YWHAG, MET, OPCML, TG, KPNB1, NCKAP5, LOC100506023, IL12A, GPR75-ASB3, TSPAN9, SAMD12, POPDC3, VTI1A, POU2F3, FHIT, DDX39B, IMMP2L, HSDL1, ETV6, CDH18, PCDH7, DYSF, DIPK1A, ELMO1, ERBB4,
PHACTR2, HS6ST3, TRIM10, HDAC9, SDCBP2, NXN, MRC2, APOL3, TBC1D4, CLDN14, RNF213, PARD3B, TNKS, SMAD3, EFNA5, APBB1IP, MCTP2, CNDP2, GRM7, DGKQ, DPPA2, PKIA, HEMK1, RBMS3, MAML3,
CCHCR1, NKAIN2, CYFIP1, GATC, ALDH1A2, SLC24A4, EVA1A, HSD17B2, CD300A, ZNF423, NSD1, CASK, COL27A1, SLIT3, NPHS2, DENND1A, ERG, TGFBR3, LRRC4C, PSORS1C2, ANKRD26P3, GRIK1, NRG1, ZNF618, GALNT17,
CTNND2, STX8, E2F5, MAGEB10, TNP2, RBFOX1, TRAPPC9, LOC388210, ST6GALNAC3, CACNA2D1, CPVL, MUC22, PTCHD1-AS, CPE, ULK4, KSR2, ARHGEF12, CADM2, MUC21, SYN3, ZBTB20, CRACD, CPNE4, AACS, RHPN2,
THRB, RIN2, BABAM2, ARHGEF3, TRIM26, ASB3, FRMD4A, APOM, DNAAF4, A2ML1, PLXNA2, CNTN6, ROBO2, OSBP2, IL6, NCF4, EPHA6, SFSWAP, LOC158435, RPS6KA1, ARHGAP17, PPP3CA, ZFP69, IL7, RAB3B,
HNRNPLL, RRP1B, ALK, OXR1, LOC100506274, N4BP1, ARMC9, GFI1, AGBL1, KDM4C, TSPAN16, IRAK2, GRIK4, GIMAP1-GIMAP5, DSCAML1, NOL10, CCDC81, TENM4, CENPM, AGPAT1, CHODL, RSPO2, NPAS3, EXT2, C1QB,
FSTL4, SUSD3, DOCK2, SORBS2, CADPS2, FBXO32, USP8, HPGDS, DNM3, APP, LRRK1, UNC5B, PTGER3, CTNNA2, ICAM3, PDZD2, CDH11, TTYH2, IL12RB2, HAPLN1, COL25A1, PAK5, TAFA1, MXD1, HDGFL3,
DIAPH1, CYB5B, LOC440600, KLRB1, DSCAM, STK39

Link: http://jjwanglab.org/gwasdb/gwasdb2/gwasdb2/go_trait/HP:0011821
